GO term: voltage-gated calcium channel activity
Species: Danio rerio
Database: Gene Ontology annotations
Description: Enables the transmembrane transfer of a calcium ion by a voltage-gated channel. A voltage-gated channel is a channel whose open state is dependent on the voltage across the membrane in which it is embedded.
Identifier: GO:0005245
Synonyms: depolarization-activated voltage gated calcium channel activity; depolarization-activated voltage-gated calcium channel; depolarization-activated voltage-gated calcium channel activity; voltage gated calcium channel activity; voltage-dependent calcium channel activity; voltage-gated calcium ion channel activity
Parent terms: is a calcium channel activity; is a voltage-gated monoatomic cation channel activity
Child terms with annotated genes: high voltage-gated calcium channel activity (6); low voltage-gated calcium channel activity (2)
Aspect: molecular function
Evidence codes: IBA biological aspect of ancestor; IDA direct assay; IEA electronic annotation; IMP mutant phenotype

Genes annotated directly (3):
- cacnb1 (calcium voltage-gated channel auxiliary subunit beta 1): contributes to, IMP PMID:19008220 | enables, IMP PMID:16286639; IEA
- cacng4b (calcium voltage-gated channel auxiliary subunit gamma 4b): enables, IEA; IBA
- cacna1ab (calcium voltage-gated channel subunit alpha1 Ab): enables, IDA PMID:25650925; IEA

Genes annotated directly: enables, IEA (22):
- cacna1db (calcium voltage-gated channel subunit alpha1 Db)
- cacnb3a (calcium voltage-gated channel auxiliary subunit beta 3a)
- cacna1aa (calcium voltage-gated channel subunit alpha1 Aa)
- cacna1ha (calcium voltage-gated channel subunit alpha1 Ha)
- cacna1fb (calcium voltage-gated channel subunit alpha1 Fb)
- cacnb3b (calcium voltage-gated channel auxiliary subunit beta 3b)
- cacna1sa (calcium voltage-gated channel subunit alpha1 Sa)
- cacna1ba (calcium voltage-gated channel subunit alpha1 Ba)
- cacna1g (calcium voltage-gated channel subunit alpha1 G)
- cacna1c (calcium voltage-gated channel subunit alpha1 C)
- cacna1eb (calcium voltage-gated channel subunit alpha1 Eb)
- cacna1hb (calcium voltage-gated channel subunit alpha1 Hb)
- cacnb2a (calcium voltage-gated channel auxiliary subunit beta 2a)
- cacna1fa (calcium voltage-gated channel subunit alpha1 Fa)
- cacng6b (calcium voltage-gated channel auxiliary subunit gamma 6b)
- cacna1da (calcium voltage-gated channel subunit alpha1 Da)
- cacna1bb (calcium voltage-gated channel subunit alpha1 Bb)
- cacnb2b (calcium voltage-gated channel auxiliary subunit beta 2b)
- cacna1ea (calcium voltage-gated channel subunit alpha1 Ea)
- cacng1b (calcium voltage-gated channel auxiliary subunit gamma 1b)
- cacna1ia (calcium voltage-gated channel subunit alpha1 Ia)
- cacna1ib (calcium voltage-gated channel subunit alpha1 Ib)

Genes annotated directly: enables, IBA (13):
cachd1, cacng8b, tmc2b, cacna2d2b, cacng3b, cacng7a, cacng8a, tmc2a, cacna2d3a, cacng2b, tmc1, cacng5a, pkd2
